immunodeficiency 97
Xenopus tropicalis, Alliance of Genome Resources disease annotations

A T cell and NK cell immunodeficiency that is characterized by variable features and and that has material basis in compound heterozygous mutation in the PIK3CG gene on chromosome 7q22.

Identifier: DOID:0061067
Synonyms: IMD97; immunodeficiency 97 with autoinflammation
Parent terms: is a autosomal recessive disease; is a T cell and NK cell immunodeficiency; is a Hereditary Autoinflammatory Diseases
Evidence codes: IEA electronic annotation

Associated genes (1):
- pik3cg (phosphatidylinositol-4,5-bisphosphate 3-kinase catalytic subunit gamma): implicated via orthology, IEA based on PIK3CG (Hsa)
